# Peripheral T-Cell Lymphoma

Organism: Homo sapiens
Source: Enrichr library DisGeNET
Set type: genes associated with a disease
Resource: https://www.disgenet.org

Genes (122):
- ABCB1 (ATP binding cassette subfamily B member 1)
- ACSBG1 (acyl-CoA synthetase bubblegum family member 1)
- ACVRL1 (activin A receptor like type 1)
- ALK (ALK receptor tyrosine kinase)
- ANGPT1 (angiopoietin 1)
- ARHGEF7 (Rho guanine nucleotide exchange factor 7)
- ASCC1 (activating signal cointegrator 1 complex subunit 1)
- ATM (ATM serine/threonine kinase)
- B2M (beta-2-microglobulin)
- BCL10 (BCL10 immune signaling adaptor)
- BCL2 (BCL2 apoptosis regulator)
- BCL3 (BCL3 transcription coactivator)
- BCL6 (BCL6 transcription repressor)
- CAV1 (caveolin 1)
- CCND1 (cyclin D1)
- CCR4 (C-C motif chemokine receptor 4)
- CD28 (CD28 molecule)
- CD40 (CD40 molecule)
- CD44 (CD44 molecule (IN blood group))
- CD52 (CD52 molecule)
- CD58 (CD58 molecule)
- CD68 (CD68 molecule)
- CD79A (CD79a molecule)
- CDK6 (cyclin dependent kinase 6)
- CDKN1B (cyclin dependent kinase inhibitor 1B)
- CHL1 (cell adhesion molecule L1 like)
- CLEC10A (C-type lectin domain containing 10A)
- CSF2 (colony stimulating factor 2)
- CXCR3 (C-X-C motif chemokine receptor 3)
- CXCR4 (C-X-C motif chemokine receptor 4)
- CXCR5 (C-X-C motif chemokine receptor 5)
- CYP3A4 (cytochrome P450 family 3 subfamily A member 4)
- DDIT3 (DNA damage inducible transcript 3)
- DLL1 (delta like canonical Notch ligand 1)
- DNMT3A (DNA methyltransferase 3 alpha)
- DOK2 (docking protein 2)
- EGR1 (early growth response 1)
- ETV6 (ETS variant transcription factor 6)
- FGFR3 (fibroblast growth factor receptor 3)
- FGFR4 (fibroblast growth factor receptor 4)
- FOXP1 (forkhead box P1)
- FYN (FYN proto-oncogene, Src family tyrosine kinase)
- GATA3 (GATA binding protein 3)
- GRAP2 (GRB2 related adaptor protein 2)
- GZMB (granzyme B)
- HDAC9 (histone deacetylase 9)
- HNF1A (HNF1 homeobox A)
- ID2 (inhibitor of DNA binding 2)
- IDH2 (isocitrate dehydrogenase (NADP(+)) 2)
- IGH (immunoglobulin heavy locus)
- IL13 (interleukin 13)
- IL2 (interleukin 2)
- IL2RB (interleukin 2 receptor subunit beta)
- IL4 (interleukin 4)
- IL6 (interleukin 6)
- IRF4 (interferon regulatory factor 4)
- ISCU (iron-sulfur cluster assembly enzyme)
- ITK (IL2 inducible T cell kinase)
- KRT20 (keratin 20)
- LEF1 (lymphoid enhancer binding factor 1)
- LTA (lymphotoxin alpha)
- MCL1 (MCL1 apoptosis regulator, BCL2 family member)
- MIR146A (microRNA 146a)
- MIR187 (microRNA 187)
- MME (membrane metalloendopeptidase)
- MS4A1 (membrane spanning 4-domains A1)
- NCAM1 (neural cell adhesion molecule 1)
- NECTIN2 (nectin cell adhesion molecule 2)
- NFKB1 (nuclear factor kappa B subunit 1)
- NOS1 (nitric oxide synthase 1)
- NOS2 (nitric oxide synthase 2)
- NPC1 (NPC intracellular cholesterol transporter 1)
- PAX5 (paired box 5)
- PDGFRA (platelet derived growth factor receptor alpha)
- PDLIM7 (PDZ and LIM domain 7)
- PIM1 (Pim-1 proto-oncogene, serine/threonine kinase)
- PSMB6 (proteasome 20S subunit beta 6)
- PTK2B (protein tyrosine kinase 2 beta)
- PTPN2 (protein tyrosine phosphatase non-receptor type 2)
- RAPH1 (Ras association (RalGDS/AF-6) and pleckstrin homology domains 1)
- RC3H1 (ring finger and CCCH-type domains 1)
- RHOA (ras homolog family member A)
- RHOJ (ras homolog family member J)
- RTEL1 (regulator of telomere elongation helicase 1)
- SKAP1 (src kinase associated phosphoprotein 1)
- SLC3A2 (solute carrier family 3 member 2)
- SLPI (secretory leukocyte peptidase inhibitor)
- SMARCB1 (SWI/SNF related BAF chromatin remodeling complex subunit B1)
- SMTNL1 (smoothelin like 1)
- SNORD14C (small nucleolar RNA, C/D box 14C)
- SNORD14D (small nucleolar RNA, C/D box 14D)
- SNORD14E (small nucleolar RNA, C/D box 14E)
- SNORD15A (small nucleolar RNA, C/D box 15A)
- SNORD35B (small nucleolar RNA, C/D box 35B)
- SNORD71 (small nucleolar RNA, C/D box 71)
- STX11 (syntaxin 11)
- SYK (spleen associated tyrosine kinase)
- TAP2 (transporter 2, ATP binding cassette subfamily B member)
- TBX21 (T-box transcription factor 21)
- TCF7 (transcription factor 7)
- TCL1A (TCL1 family AKT coactivator A)
- TCL1B (TCL1 family AKT coactivator B)
- TCL4 (T cell leukemia/lymphoma 4)
- TCOF1 (treacle ribosome biogenesis factor 1)
- TEK (TEK receptor tyrosine kinase)
- TERT (telomerase reverse transcriptase)
- TET2 (tet methylcytosine dioxygenase 2)
- TM7SF2 (transmembrane 7 superfamily member 2)
- TMOD1 (tropomodulin 1)
- TNF (tumor necrosis factor)
- TNFRSF8 (TNF receptor superfamily member 8)
- TP53 (tumor protein p53)
- TP63 (tumor protein p63)
- TRA (T cell receptor alpha locus)
- TRB (T cell receptor beta locus)
- TRBC1 (T cell receptor beta constant 1)
- TRBV16 (T cell receptor beta variable 16)
- TRBV20OR9-2 (T cell receptor beta variable 20/OR9-2 (non-functional))
- TRGV3 (T cell receptor gamma variable 3)
- TSPYL2 (TSPY like 2)
- YY1 (YY1 transcription factor)
- ZAP70 (zeta chain of T cell receptor associated protein kinase 70)
